microRNA set: SLC2A3
Species: Homo sapiens
Database: miEAA, NPInter precursor

microRNAs (1):
- hsa-mir-148a
